Organism: Homo sapiens
Source: Enrichr library GO Biological Process 2026
Set type: genes annotated to a Gene Ontology biological process
Resource: http://www.geneontology.org/

Genes (17):
ARRB2, CLEC12B, GRB2, HLA-E, HLA-F, HLA-G, INPP5D, KIR2DL4, KLRC1, KLRD1, LGALS9, LILRB1, MICA, NECTIN2, NECTIN4, PVR, TIGIT

Gene set: Negative Regulation of Natural Killer Cell Mediated Immunity (GO:0002716)
